# Gnas

Organism: Mus musculus
Source: miEAA, miRTarBase mature

microRNAs (2):
mmu-miR-34b-5p, mmu-miR-15a-5p
